Organism: Homo sapiens
Source: Harmonizome dataset HPO Gene-Disease Associations
Set type: phenotype
Association: gene-phenotype associations by mapping disease genes to disease phenotypes
Measurement: association by data aggregation

Genes (142):
CPAP, AP1S1, AP4M1, KIF5C, PIGO, NEXMIF, ZNF335, FKRP, GSC, IGF1R, SLC2A10, KITLG, ABCA3, COL7A1, KRT5, JAM3, LAMA3, NDE1, ASPM, BSCL2, CLCNKB, VRK1, ELP1, HPGD, MRPS16,
AP4S1, TPM3, TYR, ITGB4, ITGA8, F2, SERPINE1, PDE4D, AP4B1, ITPR1, POMGNT1, EXOSC3, DNM2, COG6, KRT14, TBXT, CIB2, SELENON, CHKB, PGAP2, SLC25A19, CD8A, NEK8, DCHS1, SCN5A,
CEP135, PEX12, ATP8A2, DPAGT1, MPC1, SCO2, TTN, MECP2, CCDC88C, VLDLR, KPTN, MBTPS2, PSAP, ZNF592, KLF1, PIGN, RET, EGR2, GFM1, F13A1, GMPPB, POLE, MYO7A, ROBO3, TUBB3,
WDR62, CHAT, F13B, STAMBP, RARS2, ATP2B3, ATP5F1A, DNAL1, BSND, FLT4, SLC16A2, ACTA1, FAT4, DNAAF19, STT3A, ITGA6, LAMC2, NKX2-1, ABCD4, PLEC, HK1, MRPS22, BRAF, PAX2, TSEN54,
ELOVL4, CTSD, ERCC1, LAMA2, B3GNT1, IGF1, PUF60, PDHX, MPDZ, CHMP1A, ZC4H2, TMEM70, MTO1, OFD1, AP4E1, RMND1, HBG2, ARHGEF9, ITGA2, HDAC4, CDSN, HCN4, TMEM231, IBA57, TUBA8,
CLCNKA, MEGF10, LAMB3, VTI1A, NPHS1, MPZ, DPM2, EP300, DNAAF3, EBP, UROS, CA8, STT3B, EPG5, ZBTB24, PC, AP3B1

Set: congenital onset
A phenotypic abnormality that is present at birth. (Human Phenotype Ontology, HP_0003577)
Link: http://compbio.charite.de/hpoweb/showterm?id=HP:0003577
